Disease: nevoid basal cell carcinoma syndrome 2
Species: Homo sapiens
Database: Alliance of Genome Resources disease annotations
Description: A nevoid basal cell carcinoma syndrome that has material basis in heterozygous mutation in the SUFU gene on chromosome 10q24.
Identifier: DOID:0070366
Synonyms: basal cell nevus syndrome 2; BCNS2; NBCCS2
Parent terms: is a nevoid basal cell carcinoma syndrome
Evidence codes: IAGP association of genotype and phenotype

Associated genes (1):
- SUFU (SUFU negative regulator of hedgehog signaling): implicated, IAGP
